Organism: Candidozyma auris
Source: Gene Ontology annotations
Aspect: molecular function
Evidence codes: IEA electronic annotation

Genes annotated directly (2):
- B9J08_005067: enables, IEA
- CJI97_005152: enables, IEA

GO term: hydroxyisourate hydrolase activity
Catalysis of the reaction: 5-hydroxyisourate + H2O = 5-hydroxy-2-oxo-4-ureido-2,5-dihydro-1H-imidazole-5-carboxylate + H+.
Identifier: GO:0033971
Parent terms: is a hydrolase activity, acting on carbon-nitrogen (but not peptide) bonds, in cyclic amides
